microRNA set: PRC1 complex (GO:0035102)
Species: Rattus norvegicus
Database: miEAA, GO Annotations indirect mature

microRNAs (1):
rno-miR-128-3p
